NB69
Homo sapiens, Harmonizome dataset COSMIC Cell Line Gene Mutation Profiles

A immortal somatic nervous system-derived cell line cell that has the characteristics: N-myc gene unamplified tumor. Cell growth is slow. (Cell Line Ontology, CLO_0050263)

Set type: cell line
Association: gene-cell line associations by mutation of gene in cell line
Measurement: gene mutation by data aggregation

Genes (245):
CLDN11, MEF2C, SLTM, LAG3, OR4B1, LARP1, ZNF746, STARD9, PAFAH2, MAST3, STAB2, NPM1, CARD8, MEFV, ABCF3, ICAM2, SEPTIN4, TRIP4, SIDT1, ARID1B, GPR152, IL38, SRGAP1, HOXC5, ARHGEF25,
GMPPB, CACNA1H, FCRL5, TMEM132D, IGFN1, IL1RAPL2, SURF6, HEXIM2, TMEM119, SYT15, CHPF, POTEI, SMPD3, PIK3C2G, SLC49A3, KIAA1671, SLC41A3, RAD21L1, RPN2, SV2C, RTEL1, ZDHHC16, LILRB4, BIRC6, HNRNPU,
NLRP3, ADAMTSL2, ANKEF1, OTX1, ZNF729, ZFC3H1, FAT4, CPT2, NFATC1, TACC3, OLFM1, GPAT4, VSIG10, CCDC80, EFR3A, FRMPD4, SENP1, CEP164, RBP3, HLTF, SCN1A, KRTAP5-10, IPO7, MCM3AP, C1QTNF9B,
PPL, ZACN, MYH3, FMN2, TDRKH, KIF18B, ITCH, SOWAHA, SNW1, PCDHGA1, EPB41L4B, CUBN, ITPRIPL1, PWP1, PLB1, UGT2B10, LDHC, ZZEF1, CASP8AP2, KRTAP4-4, CYP2D6, PIP5K1C, ADAMTS19, B4GALT5, PRKDC,
USP28, F2RL3, ACOXL, GUCY2C, ZNF441, RPL29P12, DMD, USO1, P3H1, NUSAP1, FASN, MUC5AC, ANKS6, SNRNP200, LILRA2, PCCA, ZNF497, GABRR1, RGS9, CSTF2T, TBC1D4, PCOLCE, MRM1, PKDREJ, GDF7,
TMPRSS12, FLNA, KLHL3, CAMTA2, PPP4R4, SLC9C1, LINS1, ACSF2, IL18RAP, TARS3, ZDHHC2, ZNF573, POM121, TMEM184A, ATP2B1, CFAP46, NPSR1, CRIPAK, KRT12, ERCC6, ECE2, MORC1, MYO9A, BARD1, GNAS,
KCTD5, SLITRK1, MUC5B, PDZRN3, MOV10L1, SIRT2, GNRHR, LY96, FHIP1A, ADAMTS12, STYXL2, GIGYF1, KITLG, DPY19L2, EPB41L4A, GGT1, MAP4, UNC80, CHIC2, NIN, PROS1, RNF41, KIFC3, ADRA2B, TMEM184B,
WDFY4, ABCA5, PDZRN4, FBN1, CELSR2, GJB7, CLUH, DRP2, EEA1, KRT19, ARNT, NVL, SLC25A44, ARID4B, MRPS31, FNDC3A, OR4A5, FOXA2, OR4A13P, KRT82, USP50, ZHX2, INPP5E, LARP6, UTP14C,
REST, GOLGA2, RNF111, GAL3ST4, E2F2, PRIM2, ADNP, MFAP3L, ZNF646, KRTAP1-1, ESYT2, GRAMD2A, USP53, ZNF3, MEN1, OR13J1, TNPO2, PDE4DIP, GPRIN3, ATP1A2, AIFM3, DCAF4L1, NRXN2, TYRO3, OAZ1,
SEMA4G, CRISP3, NKAIN1, ALDH8A1, ERN1, CRMP1, NUMA1, TEP1, MUC12, KHDRBS3, NR1H3, EPHA1, ALKBH6, SPATA20, PKD1, KIR3DL3, TATDN3, BICC1, ELL, COL10A1
